negative regulation of MDA-5 signaling pathway (GO:0039534)
Mus musculus, miEAA, GO Annotations indirect mature

microRNAs (11):
mmu-miR-706 mmu-miR-3089-5p mmu-miR-1192 mmu-miR-191-5p mmu-miR-30e-5p mmu-miR-375-3p mmu-miR-694 mmu-miR-1195 mmu-miR-324-3p mmu-miR-495-3p mmu-miR-804
